# negative regulation of megakaryocyte differentiation

Organism: Rattus norvegicus
Source: Gene Ontology annotations
Aspect: biological process
Evidence codes: IEA electronic annotation; ISO sequence orthology; ISS sequence or structural similarity

Any process that stops, prevents, or reduces the frequency, rate or extent of megakaryocyte differentiation.

Genes annotated directly (5):
- Gabpa (GA binding protein transcription factor subunit alpha): acts upstream of or within, ISO
- Cib1 (calcium and integrin binding 1): involved in, ISS; ISO
- Prmt1 (protein arginine methyltransferase 1): involved in, ISS; ISO
- Pf4 (platelet factor 4): involved in, ISS; ISO
- Myb (MYB proto-oncogene, transcription factor): involved in, IEA; ISO

Genes annotated directly: involved in, ISO (5):
H4c1, H4c14, H4c8, H4cl1, Hist1h2ao

Identifier: GO:0045653
Synonyms: down regulation of megakaryocyte differentiation; down-regulation of megakaryocyte differentiation; downregulation of megakaryocyte differentiation
Parent terms: is a negative regulation of myeloid cell differentiation; is a regulation of megakaryocyte differentiation
Regulates: negatively regulates megakaryocyte differentiation
